Organism: Mus musculus
Source: Enrichr library MGI Mammalian Phenotype 2017
Set type: genes associated with a phenotype

Genes (10):
Alkbh1, Capn2, Ccn1, Fgfrl1, Fzr1, Ggnbp2, Mecom, Met, Pak4, Slc20a1

Gene set: MP:0004266 pale placenta
